regulation of transcription from rna polymerase ii promoter in response to stress
Homo sapiens, Harmonizome dataset GO Biological Process Annotations 2015

Any process that modulates the frequency, rate or extent of transcription from an RNA polymerase II promoter as a result of a stimulus indicating the organism is under stress. The stress is usually, but not necessarily, exogenous (e.g. temperature, humidity, ionizing radiation). (Gene Ontology, GO_0043618)

Link: http://amigo.geneontology.org/amigo/term/GO:0043618
Set type: biological process

Genes (52):
ANKRD2, ARNT, ATF3, ATF4, ATF6, ATF6B, BACH1, CA9, CEBPB, CHD6, CHEK1, CITED2, CREB3L1, CREB3L3, CREBBP, CUL2, DDIT3, EGLN1, EGLN2, EGLN3, ELOB, ELOC, EP300, EPAS1, EPO,
HIF1A, HIF1AN, HIF3A, HMOX1, HSPA5, JUN, KLF2, MAPK7, MBTPS2, MT3, MUC1, NCK1, NEDD4, NFE2L2, NOTCH1, RBX1, RPS27A, SIN3A, SIRT2, UBA52, UBB, UBC, UBE2D1, UBE2D2, UBE2D3,
VEGFA, VHL
